# decreased histone methyltransferase activity (H3-K9 specific) activity

Organism: Schizosaccharomyces pombe
Source: PomBase single-locus phenotype annotations

A molecular function phenotype in which the observed rate of H3-K9 specific histone methyltransferase activity is decreased.

Genes whose perturbation gives this phenotype (2):
- hht3 (histone H3 h3.3): hht3-K9M (amino_acid_mutation, Not assayed or wild type, reporter gene assay) PMID:27648579; hht3-K9M (amino_acid_mutation, Not assayed or wild type, Enzyme assay data) PMID:27648579
- clr4 (histone lysine H3-K9 methyltransferase (Suv39) Clr4): clr4-G378S (amino_acid_mutation, Not assayed or wild type, Western blot assay) PMID:11283354; clr4-G486D (amino_acid_mutation, Not assayed or wild type, Western blot assay) PMID:11283354; clr4-GS253 (amino_acid_mutation, Not assayed or wild type, Enzyme assay data) PMID:34524082; 1 more

Identifier: FYPO:0005847
Synonyms: decreased H3-K9 specific histone methyltransferase activity; reduced histone methyltransferase activity (H3-K9 specific) activity
Parent terms: is a decreased catalytic activity; is a abnormal histone methyltransferase activity (H3-K9 specific) activity
